GO term: mitotic G1/S transition checkpoint signaling
Species: Canis lupus familiaris
Database: Gene Ontology annotations
Description: A cell cycle checkpoint that detects and negatively regulates progression from G1 to S phase as part of a mitotic cell cycle.
Identifier: GO:0044819
Synonyms: mitotic G1/S transition checkpoint
Parent terms: is a mitotic cell cycle checkpoint signaling; is a negative regulation of G1/S transition of mitotic cell cycle
Child terms with annotated genes: mitotic G1 DNA damage checkpoint signaling (4)
Aspect: biological process
Evidence codes: IBA biological aspect of ancestor; IEA electronic annotation

Genes annotated directly (1):
- PLK3 (polo like kinase 3): involved in, IBA; IEA

Further genes annotated to more specific terms (4):
- CCND1 (cyclin D1)
- PRKDC (protein kinase, DNA-activated, catalytic subunit)
- RFWD3 (ring finger and WD repeat domain 3)
- SDE2 (SDE2 telomere maintenance homolog)
